Organism: Homo sapiens
Source: Harmonizome dataset Reactome Pathways 2014
Set type: pathway

Genes (14):
- CHRNA1 (cholinergic receptor nicotinic alpha 1 subunit)
- CHRNA2 (cholinergic receptor nicotinic alpha 2 subunit)
- CHRNA3 (cholinergic receptor nicotinic alpha 3 subunit)
- CHRNA4 (cholinergic receptor nicotinic alpha 4 subunit)
- CHRNA5 (cholinergic receptor nicotinic alpha 5 subunit)
- CHRNA6 (cholinergic receptor nicotinic alpha 6 subunit)
- CHRNA7 (cholinergic receptor nicotinic alpha 7 subunit)
- CHRNA9 (cholinergic receptor nicotinic alpha 9 subunit)
- CHRNB2 (cholinergic receptor nicotinic beta 2 subunit)
- CHRNB3 (cholinergic receptor nicotinic beta 3 subunit)
- CHRNB4 (cholinergic receptor nicotinic beta 4 subunit)
- CHRND (cholinergic receptor nicotinic delta subunit)
- CHRNE (cholinergic receptor nicotinic epsilon subunit)
- CHRNG (cholinergic receptor nicotinic gamma subunit)

Set: Activation of Nicotinic Acetylcholine Receptors
Link: http://www.reactome.org/PathwayBrowser/#/R-HSA-629602
